GO term: regulation of RNA metabolic process
Species: Rattus norvegicus
Database: Gene Ontology annotations
Description: Any process that modulates the frequency, rate or extent of the chemical reactions and pathways involving RNA.
Identifier: GO:0051252
Synonyms: regulation of RNA metabolism
Parent terms: is a regulation of nucleobase-containing compound metabolic process; is a regulation of macromolecule metabolic process
Regulates: regulates RNA metabolic process
Child terms with annotated genes: regulation of mitochondrial RNA catabolic process (5); regulation of RNA stability (283); negative regulation of RNA metabolic process (1452); positive regulation of RNA metabolic process (1904); regulation of ribonuclease activity (1); regulation of rRNA catabolic process (1); regulation of mRNA metabolic process (412); regulation of tRNA metabolic process (8); regulation of rRNA processing (15); regulation of miRNA metabolic process (96); regulation of RNA biosynthetic process (3055)
Aspect: biological process
Further genes annotated only to more specific terms: 3400
Evidence codes: IEA electronic annotation; ISO sequence orthology

Genes annotated directly (9):
- Nucleolin (nucleolin multifunctional protein): involved in, IEA
- Nova2 (NOVA alternative splicing regulator 2): acts upstream of or within, ISO | involved in, IEA; ISO
- Usp15 (ubiquitin specific peptidase 15): involved in, ISO
- Sart3 (spliceosome associated factor 3, U4/U6 recycling protein): involved in, IEA; ISO
- Nova1 (NOVA alternative splicing regulator 1): acts upstream of or within, ISO
- Dicer1 (dicer 1 ribonuclease III): acts upstream of or within, ISO
- Zbtb48 (zinc finger and BTB domain containing 48): involved in, IEA; ISO
- Rbm39 (RNA binding motif protein 39): involved in, IEA
- Tut1 (terminal uridylyl transferase 1, U6 snRNA-specific): involved in, IEA; ISO
